Organism: Homo sapiens
Source: miEAA, miRTarBase mature

microRNAs (7):
hsa-miR-1236-3p hsa-miR-1268a hsa-miR-1268b hsa-miR-181c-3p hsa-miR-585-3p hsa-miR-6515-3p hsa-miR-744-5p

microRNA set: TMEM175
